Gene list: KYSE-30
Species: Homo sapiens
Database: Harmonizome dataset Klijn et al., Nat. Biotechnol., 2015 Cell Line Gene Expression Profiles
Set type: cell line
Association: gene-cell line associations by differential expression of gene across cell lines
Measurement: gene expression by RNA-seq

High expression (652):
SCO1, CCT6A, NOL7, TRMO, MAP2K4, ATPAF2, SNORD49A, INPP5A, TVP23B, MARS2, ANP32B, PIGL, MRPS17, ELAC2, DHRS7B, PRPF4, HSPD1, ZC3H15, LSG1, TMEM41A, CDC23, ZNF286A, SPECC1, COX10, COPS3,
MIEF2, TMEM11, SNORD65, WDR75, HSPE1-MOB4, IPPK, SNORA17B, EIF4G1, DRG2, CDCA8, SNORD2, FAF2, CTSV, SNORA17A, KIF2C, FLII, TTC19, TCOF1, PSMD5, SHMT1, HSPE1, CWC22, NPM1, SNORA63, FADD,
LANCL2, AKAP10, PTCH2, PPP2R2D, CHCHD2, PEMT, ADORA2B, DRC9, NUP214, ZNF782, NOL8, PCYT1A, EGFR, WDR55, NEMP2, HNRNPAB, SNORD45C, MRRF, HMMR, ZNF326, PPFIA1, HDAC3, KIF20B, SACK1G, SLC5A10,
LOC100128130, MPRIP, ENTR1, RAD54B, LOC100132240, GAPVD1, EXOSC2, RANBP9, DEPDC1, TCERG1, JADE2, LOC100128361, SENP5, MRPS15, MCUR1, SLC71A3P, CTTN, UBE2E3, SNORA4, SNORD36A, SPIN1, ZZZ3, WDR77, PAK2, CENPP,
SLC71A2, DDX31, FANCC, LLGL1, PSMD2, GTF3C3, TOP3A, DIAPH1, MTG1, FAM120A, MAPKAP1, SF3B1, TOM1L2, PTPN2, NCBP2AS2, MED9, WDR5, LOC100506136, ITPRID2, ERCC6L2, POLE3, EPN2, KIF14, CKS2, TRIM16,
EBNA1BP2, ABCF3, USP22, UBAC1, CDC25C, SPTLC1, AFG3L2, NDC1, VANGL1, DDI2, BORA, PLK1, SEC61G, PSMB2, SENP2, NEK2, NOP16, MRPS2, USP14, CDCA2, ZNHIT6, SNORA81, MFN1, ERI1, MAP2K3,
ITCH, LDLR, TOMM40, MIR4653, ZNF286B, MKNK1-AS1, ZFP91-CNTF, LOC100134822, VOPP1, LOC100294341, ARL17A, FBXO45, KIF20A, MIR3153, SNORD88C, DRC3, FBXW2, MOB4, HSP90AB2P, ETF1, TNFRSF10D, MIR1248, TGS1, RABGGTB, WDR53,
KPNA2, SNORD16, KIF4A, FKBP15, THOC3, CCDC150, PABPC4, DHCR7, ARPC5L, YWHAH, RC3H2, SASS6, ASNSD1, ANKS6, ZFP91, SNIP1, TPX2, SNORD88B, ZMYM1, DCTN5, DDX47, CCDC18, NCKAP1, DNTTIP2, ALKBH5,
STIL, HARS1, CLTB, TTC1, MIR3661, ANLN, SNORA65, GLE1, PSMD12, PWWP2B, HSPA4, ORMDL1, TUBA1C, FIRRM, PSPH, PPP2CA, OSBP2, BICD2, PSMA1, PHKG1, NCOR1, SNORA23, NDC80, SMCR8, GLMN,
SDHAP1, TUBB4B, NCBP1, UCHL3, LYPD3, TNRC6A, RABEPK, MALINC1, MED27, SDHAP2, MIR570, LOC220729, GEMIN5, LOC646626, SNORD38B, C19orf47, RARS1, SSRP1, CCNB1, CDC20, MKNK1, SOX15, DNAJC25, ZSWIM7, ZNF346,
FCF1, EXO5, CCNF, RAI1, PMS1, ZNF624, SIRT5, SNORD87, UACA, EIF2B3, SH2D4A, ALG6, MYH16, PTTG1, PTGER4, SF3A3, SNHG7, TUBGCP2, ABCF1, MB21D2, C1orf52, THRAP3, XPA, SLTM, STK3,
TRAF2, SET, OSBPL9, GNAI3, ISG20L2, NUCLEOLIN, DDX46, SNORD28, TMEM39B, CAPS, NOLC1, NUP35, SNHG4, NUP188, DPH7, LOC100507131, HAS3, HSP90AB1, SSX2IP, PRKAA1, DPH2, FBXO27, OTUD6B, TBCCD1, OPA1,
RRS1, MXD3, FLCN, EFCAB14-AS1, RPF1, TMX2, PRPSAP2, HMOX2, SNRNP40, DLG1, PSMB7, MCM4, TPM3P9, ALOXE3, DOLPP1, ACTL6A, HSPA9, POP1, TM4SF19-DYNLT2B, SNORD45B, CKAP5, POLR2H, SNORD101, CTPS1, MRPL15,
CLP1, ERI3, LOC100288181, TTC4, PPP4R1, DNAJC2, F3, SNORD96A, SNORD50B, SNORD77, MIR877, RAD23B, ZCCHC10, IARS1, SNORD49B, LMLN, TBC1D9B, SLC27A4, G3BP1, AHCTF1, PSRC1, MROH7-TTC4, GALNT7, TM4SF19, GPATCH4,
MYO1B, ALG3, SLC16A1, ANKAR, PKN2, RPL7, TVP23C, MRPL47, ZNF18, BCAS2, ANKRD65, SNORD21, CHD1, FBXO28, SNORD75, PLK3, RTL10, SH3GLB2, OSR2, METTL4, ADPRM, RPAP2, RABGAP1, ANKEF1, SURF2,
CIZ1, SAPCD2, B9D1, ZMPSTE24, SNORD99, NADSYN1, DYNLT4, PA2G4, INIP, AUH, TRIT1, GNL2, SPDL1, PSMD14, COQ10B, DCUN1D1, POTEF, BMS1, ZBTB26, LARP1, ZMYND19, ATP5PB, VAPA, RSL1D1, SCAI,
DND1, SNORD30, SERBP1, ARL6IP1, GGN, ERCC6L, MED7, WDR70, FYTTD1, SNORA69, GDE1, RASAL2, NAIF1, SPRTN, SPATA1, LY6K, SLC22A4, PACSIN3, ITGB4, MTMR1, PMM2, AP2B1, TRIM16L, RANBP17, SNORD12C,
S100A11, GTF3C4, RWDD3, NTN1, MIR3936HG, ARMC1, VRK2, ANKRD50, PPM1G, CALM2, GID4, MRPL33, SNORD63, YWHAG, RGS20, BLZF1, TOE1, SNORD29, CWC25, UTP15, USP25, UIMC1, SNORD12B, PSME3, RTKN2,
COA7, UBE2D2, LYPLA1, SS18, ZNF511, PHF19, BCL10, PSMC3, C1QTNF6, SNORD45A, SNORD95, PMPCA, AJM1, SNORA55, PCDH1, SMIM12, GRWD1, SPOCK1, CBY3, TMEM186, ZNF484, LRRC37A2, RBM22, SNORD57, TTF1,
SLC25A24, ACOT11, DHX32, CACHD1, PAQR7, GTF2H4, PLD6, MRS2, SEH1L, CLSPN, SLC16A1-AS1, LOC100133331, PFDN1, CMTR2, SNORD27, SURF6, RAB12, PRKDC, SMG9, ZDHHC12, CLN8, KIF23, TMEM40, OPA3, PKD2L2,
TTK, USP43, PTDSS1, POTEKP, HSP90AB3P, BTNL9, PRELID1, PRPF38A, AUNIP, NOL11, DDX42, NTMT1, FER1L4, FRG1, TARS1, MED22, FLJ41757, LOC93622, GNB1L, UBLCP1, MIR1178, ACAP2, PRMT3, YWHAZ, EIF2B5,
ALDH3A2, CCNQ, CDK5RAP1, TRIM52-AS1, CAMK2G, ANKRD17, ASCC3, SNORD50A, C6orf136, FAM53C, PPIF, CRKL, CFAP157, SUMF2, SPIRE1, PSMC2, PABPC1, RBM25, UBA6-DT, CHMP1B, MRPL50, PABPC3, MIGA2, STIP1, SNORA59A,
ECHS1, SNORD31, TRAF7, NUP133, PPP2R2A, TLCD4-RWDD3, PARL, TEX2, SDHB, CIMIP2A, LYAR, YBX3P1, EIF6, PNO1, MTFR1, ORC1, GNA15, LOC100131262, RAB14, BOLA2, CAST, SLFNL1, OBI1, FAF1, TMEM203,
ATG16L1, GOLGA1, BRD8, NUP155, YBX3, SNORD33, ROR1, SLC16A3, CDC45, GPSM2, ESF1, FAM151A, NEDD4, TSR1, TASP1, POLR3E, KPNA6, WWP1, H19, ORC5, HSPH1, HERC4, GRSF1, LIMA1, CAPS2,
FUBP3, SIRPB2, PRSS27, DGKA, CEP192, MTF1, SPRN, RMND5B, UBA6, PSMD11, PWWP2A, LOC100506499, TGFBR3, CAPZA1, ATP13A3, CDH3, PALB2, RAPSN, SRP19, SNHG29, ZNF514, RCE1, DNAJB11, MATCAP2, CNOT6,
RIOK2, METAP2, UTP14A, B3GNT5, CCT3, RBM26, VTI1A, ATMIN, MEIOC, LOC100130746, INTS7, NUDT13, GRPEL1, NIPSNAP2, RPS6KA4, VPS8, DNAJC21, DIS3, SAP30L-AS1, DIAPH3, MRPL58, CTNNAL1, BNIP1, AATF, SNORD14E,
KDM3B, ANXA2

Low expression (598):
DCUN1D4, SLF1, TPP1, CAPN3, HDLBP, SEPTIN2, RGS14, COPA, SERF2, NIT1, ARHGAP9, ZNF20, KLHDC8B, ZNF441, HINT2, INPPL1, FRS3, UPRT, STK25, KCNQ1OT1, GANC, ATG4B, USP46, PPP1R7, ROPN1L,
GHDC, PARP11, MISO1, ZNF625-ZNF20, PLCD1, ARSA, IDH1-AS1, C11orf16, CRELD1, TINF2, IDNK, MDH1B, THTPA, MAGED1, PRAF2, ZNF836, PHOX2A, MIR1282, BOLA3-DT, ZNF433, GGT7, PEX19, SERF2-C15ORF63, ETV7, TADA3,
WIPI1, LYSMD1, LOC728613, UBC, WAS, MTMR10, LOC100507437, RND2, CCR10, KANK1, MAGIX, LOC202181, SLC38A5, LOC283887, SH3BP5L, SNAI3, SHF, RPLP0P2, CIMAP1B, SMARCA2, DCHS1, TMEM8B, RASSF4, BACE1-AS, PPOX,
EEFSEC, PFKFB1, PSME4, THRA, PNRC1, LTBP4, LILRB3, ZNF672, DISC1, LOC646471, RARB, DNAAF8, STARD4-AS1, ZNF93, STAC2, ATP6AP2, ZNF561-AS1, USP46-DT, NCSTN, OTUD5, TSNARE1, MPP1, LOC285819, FBXO15, NEURL2,
RECK, SIDT2, SLC46A3, MYEF2, MTERF4, KDM5C, ZFYVE19, RSPO1, MIR630, IFT46, ZNF442, LOC643770, HCST, THAP4, FMC1, IFI27L2, CNPY3, ACYP2, GNAS, MYL6B, PLA2G4C, TMEM232, WARS1, SRP14, KLC4,
RRAGB, GALT, RFX5, THEMIS2, NYAP1, P2RX6, LARGE1, DNAJC12, MMEL1, MAP4K1, SNAI3-AS1, DIXDC1, PSPN, CMA1, CALCOCO1, PSD, CARMIL3, NREP, SGCB, PRXL2B, ZBED3, ST3GAL2, BCOR, LINC00526, ING5,
AIFM2, QDPR, MIR4800, USP9X, ABTB1, SDR39U1, DNAJC4, LANCL1, KRABD3, MRI1, MAGED2, ZNF490, PTPN7, TEX56P, LOC100652768, CD37, NNT-AS1, PPP4R1L, AKAP17A, USP27X, PIP4P1, WDR13, ERO1B, WBP1, VPS11,
MTFR1L, FOXP1, FCGBP, INO80B-WBP1, ECI2, RAB36, GPR68, ANKRD24, RPL37A, BRK1, SH3BGRL, ANXA6, VPS39, BPHL, CCNG2, ZNF137P, AK9, CYB5R3, CLGN, FOXP3, GNG7, ZNF493, CACNA1C, ANKRD53, MPI,
TBC1D10C, MXD4, LRIG1, STIM1, GATD3, NDUFA13, RPL19P12, EMILIN1, KLHL26, LDHD, LOC100506870, USF1, ZNF546, CCDC136, XBP1, CRAT, UBA1, DHRS4-AS1, NEDD8-MDP1, BCLAF3, KHNYN, CBLB, TMEM50B, WDTC1, SIPA1L2,
LZTS2, AK3, PLCG1, CGREF1, NNT, PNPLA8, USP27X-DT, ZNF175, SERINC4, TFE3, CAMK1, TOP2B, TNFRSF1B, ZBED1, MESP1, CPED1, ADCY4, LINC00933, PATL2, COL9A2, ELK1, CCDC22, RRAGD, NEDD8, D2HGDH,
SNAP23, LMBRD1, SPATA7, EMILIN2, SSR1, ADAMTS4, MAN2A2, FARP2, PARD3, PBXIP1, DORIP1, SLC25A6, DCAKD, CA9, DNAJB13, GRAMD1A, NPHP3-ACAD11, PDK3, FKBP7, VPS18, TOLLIP, C3orf18, WASH2P, SYNGAP1, TMEM219,
DTYMK, KIF26B, GALM, TTC38, MFF, RCBTB1, FCGRT, CHD6, NT5C3A, AKAP7, DPM3, MAN2B1, SAMD14, SDHC, HERPUD1, LOC283693, ICA1L, NDUFAF3, SMDT1, C11orf65, COL4A3, DECR1, CPS1, LINC00997, ACADS,
C1R, ATP8B2, YPEL2, NBDY, THYN1, GTPBP1, SCARF1, RASAL1, HMGCL, GRB10, ZNF726, IFT172, APEX1, PPM1N, LIMS2, PDIA3P1, ATF2, PCAT6, CCDC142, EIF1B-AS1, TMEM169, MIR423, PDIA3, ZNF701, TCTA,
KLF13, SETMAR, NDUFS2, PELI2, DCAF11, HYOU1, C2CD2L, USP21, RIBC1, TTLL3, CLIC4, ARHGEF6, DICER1-AS1, TNFRSF14, CUTA, SNED1, MEI1, AGBL2, BACE1, CCDC28B, QPRT, DNAJC22, CTDSP2, ZNF446, YBX2,
ENO3, SNX21, KDM4B, BDH2, TZMP1, TRIM68, VGLL4, PPARA, ZNF37A, NDUFS1, ARPC4-TTLL3, LPCAT1, AGBL5, MED11, ZNF585B, HCP5, PSME1, SLC25A29, KLHDC1, LAGE3, ZC3H10, CAPZB, ALDH2, VESTAR, ZXDA,
TECPR1, BBS9, NPHP3-AS1, TMEM150A, TKTL1, IRF7, FBXO43, FBXO41, DOCK11, ACAD11, IGSF8, UBL5, UXT, LOC100653247, B3GNT7, ARL2-SNX15, GK, ARMCX3-AS1, STX1B, C20orf96, ATP6AP1L, ARFGAP3, POLDIP3, ABHD14A-ACY1, NFE2L1,
RCN3, TXN2, SYCE2, SEMA3G, LOC100128288, CHMP4A, SLC44A4, XKR8, GCHFR, SPATA25, DNAH12, SEC13, UXT-AS1, TUBB4A, MUS81, CCNI, KLF12, PXK, MEX3B, MOSPD2, ARLN, LRRC74BNL, KIF21B, ITGAX, LTK,
PLIN2, LOC730098, DANCR, GREB1, WDR45, PLD3, LINC00667, FAM156A, EGR2, LINC01465, ZFP30, TOM1, NMB, XPC, EXOC3L1, SPTBN4, KBTBD2, PLEKHA4, ADAMTS13, CFP, ETFBKMT, NAGA, TGFB3, C19orf38, SCAND1,
TOX4, TMEM50A, SHC4, PORCN, MSN, WEE2-AS1, NDST2, GALK1, KLHDC9, SDHAP3, CD99L2, MOAP1, ATP5IF1, PCMTD2, FLT3LG, KMT2E, TMEM123, KRABD2, CHMP2A, MIR4746, TIMM17B, TTC12, SLC43A1, SACK1E, CTPS2,
DLGAP3, UGDH, ACACB, SBF1, MBTPS2, ARL2, GBA2, AVL9, PHYH, NAP1L4, ENTPD3, DAD1, CATSPERE, RASA4B, CEP68, DDOST, ZBTB20, ELMOD2, SLC2A9, UFC1, ANKLE1, ANGPTL6, WDR25, SPACA6, GOLM2,
TLR9, PIPOX, PRR34, FBXL9P, ABHD17B, PLA2G6, MAPK8IP2, TYMP, DIPK2A, PRR5L, MROH8, HDAC5, AKR7A2, CAMK2A, CELF6, IRF2BP2, BBOF1, GCSHP3, SSBP3, PCK2, HLA-DMA, ARMCX3, ZXDB, GPKOW, CUEDC2,
CHPT1, TAGLN, AQP11, SRP14-DT, KHDRBS3, FGD1, GIPR, NDUFA6-DT, DUSP22, ZBTB32, DCTN3, INTS6L, GNE, ARCN1, SEMA6C, FAN1, HMGN2, ATP5MG, RAB3A, REEP2, HIC1, TAF10, PPP2R3B, RWDD2B, LSM14B,
SPCS2P4, ZNF85, CADPS2, SLC7A7, GRIPAP1, FAM131B, GALNT4, ZNF32, ATP5MC1, ZSCAN2, ACY1, NDUFB11, ICAM1, TBC1D16, GLB1L2, GUCA1B, PTPRG, SCARNA17, CREB3, KCNN1, HSPA12A, DNAAF4-CCPG1, SLC1A4, NAIP, HDAC6,
LRTOMT, KLF9, SCO2, SLC35E2A, H2AC20, MGARP, KANSL1, PROCA1, CCPG1, NDUFB6, MTHFR, CEP85L, FICD, CES2, PJA2, ZNF641, CCDC106, PHF3, SEC31A, MIR573, LBX2-AS1, LOC100289098, TRAF5
